# protein localization to microtubule

Organism: Rattus norvegicus
Source: Gene Ontology annotations
Aspect: biological process
Evidence codes: IBA biological aspect of ancestor; IEA electronic annotation; IMP mutant phenotype; ISO sequence orthology; ISS sequence or structural similarity

A process in which a protein is transported to, or maintained at, a microtubule.

Genes annotated directly (11):
- Champ1 (chromosome alignment maintaining phosphoprotein 1): involved in, ISO
- Cript (CXXC repeat containing interactor of PDZ3 domain): involved in, IMP (has input Dlg4) PMID:10570482
- Diaph1 (diaphanous-related formin 1): involved in, ISO
- Dvl1 (dishevelled segment polarity protein 1): acts upstream of or within, ISO
- Gsk3b (glycogen synthase kinase 3 beta): acts upstream of or within, ISO
- Kif20b (kinesin family member 20B): involved in, IEA; ISO
- Mapre1 (microtubule-associated protein, RP/EB family, member 1): acts upstream of or within, ISO | involved in, ISS; IBA; ISO
- Mapre2 (microtubule-associated protein, RP/EB family, member 2): involved in, IBA
- Mapre3 (microtubule-associated protein, RP/EB family, member 3): involved in, IBA
- Mid1 (midline 1): involved in, IEA; ISO
- Mid2 (midline 2): involved in, ISO

Further genes annotated to more specific terms (5):
- Dstl1 (dystonin like 1)
- Hnrnpu (heterogeneous nuclear ribonucleoprotein U)
- Gas2l2 (growth arrest-specific 2 like 2)
- Abl1 (ABL proto-oncogene 1, non-receptor tyrosine kinase)
- Gas2l1 (growth arrest-specific 2 like 1)

Identifier: GO:0035372
Synonyms: protein localisation to microtubule
Parent terms: is a protein localization to microtubule cytoskeleton
Child terms with annotated genes: protein localization to spindle microtubule (2); protein localization to microtubule end (4); protein localization to cytoplasmic microtubule (2)
